Disease: Meckel syndrome 6
Species: Xenopus tropicalis
Database: Alliance of Genome Resources disease annotations
Description: A Meckel syndrome that has material basis in an autosomal recessive mutation of the CC2D2A gene on chromosome 4p15.32.
Identifier: DOID:0070120
Synonyms: Meckel-Gruber syndrome, type 6; Meckel syndrome, type 6; MKS6
Parent terms: is a Meckel syndrome; is a polycystic kidney disease; is a Encephalocele
Evidence codes: IEA electronic annotation

Associated genes (1):
- cc2d2a (coiled-coil and C2 domain containing 2A): implicated via orthology, IEA based on CC2D2A (Hsa)
